Disease: Juvenile Myelomonocytic Leukemia
Species: Homo sapiens
Database: DisGeNET, all sources
UMLS: C0349639
Class: Neoplastic Process

Score 0.3 or more (19):
KRAS, NF1, PTPN11, CBL, NRAS, ARHGAP26, ASXL1, SETBP1, RRAS, CSF2, RUNX1, DNMT3A, GATA2, JAK3, EZH2, RAC2, ZRSR2, SH2B3, RRAS2

Score 0.1 to 0.3 (2):
FLT3 TET2

Score below 0.1, mostly text-mined (158):
JAK2, BCR, ETV6, KMT2A, SRSF2, ABL1, CD34, PDGFRB, MVD, PIK3CA, MAP2K7, HBG1, HBG2, HIP1, IGFBP7, KIT, MYC, NUP98, PIK3CB, PIK3CD, PIK3CG, RAF1, RARS1, STAT5B, THPO,
TNF, TP53, BRAF, CD6, CD38, CDKN2A, CCR7, CSF2RA, MECOM, FANCB, FUT1, HRAS, IL1B, IL3RA, PDGFRA, SOS1, STAT5A, THY1, U2AF1, MOGS, IL18R1, EBI3, SF3B1, FIP1L1, PARP1,
AKT1, ALK, ANXA2, AR, ARG1, CALR, CDKN2B, CDKN2D, COL11A2, CREB1, CREBBP, CYBB, DNMT1, DNMT3B, ATN1, EIF4E, EPHB2, EPO, EVPL, F9, FGFR1, FRA16B, FUT4, HOXA9, HOXA11,
HTC2, IL1R1, IL1RN, IL2RG, IL3, IL4, IL10RA, INPP5D, IRF1, IRF2, MEFV, KITLG, MYH9, MYH10, NACA, NELL2, NPM1, PEBP1, PRKN, PDE4A, PIK3R1, PIK3R2, MAPK1, PTEN, PTPN6,
RAG2, RAP1GAP, OPN1LW, REL, REG1A, RET, RIT1, RNASE3, ROS1, SCT, SOAT1, SRC, STAT3, TRBV20OR9-2, TEK, THBD, KDM6A, WAS, CXCR4, ELL, SMC1A, NRP2, ARHGEF7, RABEP1, CBFA2T2,
AKAP12, GAB2, RASA4, TNK2, MRPL28, KLF1, SUB1, KAT7, ZHX2, KDM1A, PPP1R13B, OSBP2, SGSM3, NXT1, IL23A, TRIM33, BCL11A, PPP1R12C, ETNK1, PAG1, PCBP4, MUL1, SPECC1, CBLL2, LIN28B,
MIR150, MIR15A, MIR223, MIR34B, LOC102724594, H3P9, H3P13, H3P10
